microRNA set: GO0008344 adult locomotory behavior
Species: Homo sapiens
Database: miEAA, miRWalk GO mature

microRNAs (71):
- hsa-miR-199a-5p
- hsa-miR-423-3p
- hsa-miR-345-5p
- hsa-miR-126-5p
- hsa-miR-30a-5p
- hsa-miR-122-5p
- hsa-miR-874-3p
- hsa-miR-328-3p
- hsa-miR-877-5p
- hsa-miR-155-5p
- hsa-miR-92a-3p
- hsa-miR-215-5p
- hsa-miR-128-3p
- hsa-miR-802
- hsa-miR-23a-3p
- hsa-miR-532-3p
- hsa-miR-195-5p
- hsa-miR-505-3p
- hsa-miR-484
- hsa-miR-15a-5p
- hsa-miR-16-5p
- hsa-miR-19a-3p
- hsa-miR-15b-5p
- hsa-miR-153-3p
- hsa-let-7d-5p
- hsa-miR-148b-3p
- hsa-miR-192-5p
- hsa-miR-9-5p
- hsa-miR-335-5p
- hsa-miR-1-3p
- hsa-miR-126-3p
- hsa-miR-3620-3p
- hsa-miR-92b-3p
- hsa-let-7a-5p
- hsa-miR-212-3p
- hsa-miR-7-5p
- hsa-miR-20a-5p
- hsa-miR-615-3p
- hsa-miR-106b-5p
- hsa-miR-130a-3p
- hsa-miR-101-3p
- hsa-miR-26b-5p
- hsa-miR-100-5p
- hsa-miR-10a-5p
- hsa-miR-423-5p
- hsa-miR-744-5p
- hsa-miR-375-3p
- hsa-miR-29a-3p
- hsa-miR-199a-3p
- hsa-miR-18a-5p
- hsa-miR-34a-5p
- hsa-miR-181a-5p
- hsa-miR-331-3p
- hsa-miR-520c-3p
- hsa-miR-106a-5p
- hsa-miR-31-5p
- hsa-miR-320a-3p
- hsa-miR-339-5p
- hsa-miR-1260b
- hsa-miR-125b-2-3p
- hsa-miR-17-5p
- hsa-miR-124-3p
- hsa-miR-425-3p
- hsa-miR-222-3p
- hsa-miR-10b-5p
- hsa-miR-455-3p
- hsa-miR-29c-3p
- hsa-miR-196a-5p
- hsa-miR-132-3p
- hsa-miR-500a-5p
- hsa-miR-196b-5p
